Organism: Mus musculus
Source: Gene Ontology annotations
Aspect: molecular function
Evidence codes: IBA biological aspect of ancestor; IDA direct assay; IEA electronic annotation; ISO sequence orthology

Genes annotated directly (2):
- Ifi30 (interferon gamma inducible protein 30): enables, IBA; ISO
- Srxn1 (sulfiredoxin 1 homolog (S. cerevisiae)): enables, IDA PMID:15448164; IEA; ISO

Further genes annotated to more specific terms (56):
AU015836, Ccs, Chchd4, Clic1, Clic3, Coa6, Coa7, Coil, Dld, Dnajc10, Ero1a, Ero1b, Gfer, Glrx, Glrx2, Gsr, Gsto1, Gsto2, Msra, Msrb1, Msrb2, Msrb3, Nxn, P4hb, Pcyox1,
Pcyox1l, Pdia2, Pdia3, Pdia4, Pdia5, Pdia6, Pgk1, Qsox1, Qsox2, Sco2, Selenbp1, Selenbp2, Selenot, Sesn2, Sqor, Sumf1, Suox, Tmx1, Tmx2, Tmx3, Tmx4, Txn1, Txn2, Txndc12, Txndc17,
Txndc2, Txndc5, Txnl1, Txnrd1, Txnrd2, Txnrd3

GO term: oxidoreductase activity, acting on a sulfur group of donors
Catalysis of an oxidation-reduction (redox) reaction in which a sulfur-containing group acts as a hydrogen or electron donor and reduces a hydrogen or electron acceptor.
Identifier: GO:0016667
Synonyms: oxidoreductase activity, acting on sulphur group of donors
Parent terms: is a oxidoreductase activity
Child terms with annotated genes: disulfide oxidoreductase activity (44); oxidoreductase activity, acting on a sulfur group of donors, NAD(P) as acceptor (11); oxidoreductase activity, acting on a sulfur group of donors, oxygen as acceptor (12); oxidoreductase activity, acting on a sulfur group of donors, disulfide as acceptor (11); oxidoreductase activity, acting on a sulfur group of donors, quinone or similar compound as acceptor (4); sulfiredoxin activity (2)
